# abnormal white adipose tissue mass

Organism: Rattus norvegicus
Source: Rat Genome Database, Mammalian Phenotype annotations

aberrant physical bulk or volume of white adipose tissue

Genes whose perturbation gives this phenotype (1):
- Lepr (leptin receptor): PMID:33568522

Further genes annotated to more specific terms (1):
Pmch

Identifier: MP:0014144
Synonyms: abnormal WAT mass
Parent terms: is a abnormal white adipose tissue morphology
Child terms with annotated genes: increased white adipose tissue mass (1); decreased white adipose tissue mass (1)
